ZNF573 (zinc finger protein 573)
Homo sapiens, ChEA3, GTEx co-expression library

Content: the 300 genes whose expression follows the factor's most closely across GTEx samples

Co-expressed genes (300):
ZNF891, ZNF570, RBM27, POLK, MTX3, SHPRH, ALG10B, ZNF264, MTREX, SCAF11, POLH, FANCM, RAD50, TBCCD1, ANAPC1, USP37, MED1, TMA16, GSTCD, LTN1, ZNF84, JRKL, ZSCAN20, VIRMA, ENTPD1-AS1,
DIS3, ALG11, ZCCHC4, HEATR1, TTC27, ZNF790, ANKRD61, TRMT5, ZNF322, DNAJC24, ERCC4, ASXL2, THAP6, KLHL11, UBR5, USP34, ZNF805, ZRANB3, C4orf36, KLHL27, CASP8AP2, RBM41, ZNF623, DNAAF10, SLC16A1-AS1,
ZNF778, ESCO1, APOOL, FBXO22, CEP57L1, SRSF10, ZNF543, TMEM202-AS1, ZSCAN23, SLC60A2, GLUD1P3, NUP160, ZNF699, ABRAXAS1, WRN, TPP2, KIAA0586, ZNF567, GTF3C3, MCPH1, ZNF283, RTTN, PRKDC, BIRC6, POMK,
EDRF1-AS1, KRR1, POLR1B, GIGYF2, ANKAR, UTP20, PYROXD1, HCFC2, ZNF383, ZNF507, YLPM1, DCAF10, ALKBH8, NAA35, CYB5R5, ZNF221, PCDHGB3, CFAP97, ZNF829, SYNJ2BP, MTDH, NEDD1, YME1L1, INTS2, ALG10,
WDR3, ZNF677, BDP1, PGBD4, GTF2H1, KLHL20, LINC00630, KTN1-AS1, ERCC6L2, TIPIN, TSR1, AFG2A, FIP1L1, LNPEP, POLR3C, ZNF565, ASCC3, ZC3HAV1L, IRAK1BP1, MED13, MGA, ZNF280C, ZNF70, WAPL, SAAL1,
NUP35, MOCS3, GUSBP5, ZSCAN12, POLR2B, NUP153, MCM8, METTL14, TRIP11, C4orf46, YY2, ZNF555, PDCD11, TMF1, RAB3GAP2, TAF2, THUMPD3, GUSBP2, STAG1, AP4E1, EXOSC9, METTL16, EIF3A, LINC02175, ZBTB38,
RIC1, RBM12B, NOC3L, DNAJC21, SDAD1P1, SENP8, STX18-AS1, HMGXB4, POLR2D, TFAM, PBRM1, GEMIN5, SEC14L1P1, ZNF501, FAM114A2, DDX50, CHML, DDX6, PROKR1, CENPL, TPR, RHBDD1, EDRF1, SHQ1, METTL15,
MKRN2, PHOSPHO2, ICE1, RBM26-AS1, TNPO3, UPF2, SDAD1, TAF1A, ZNF225, TNPO1, KIAA1586, TRPM7, SCAF8, ACTR8, SLX4IP, ANKRD36B, PRIMPOL, ESF1, CDC23, RXYLT1, EEA1, ZNF850, ZNF148, USP1, MORC2,
NUFIP1, CEBPZ, ERCC8, ZNF45, SASS6, ZNF766, PRPF40A, C19orf44, NUP37, POLR3D, AQR, GPATCH2L, ARIH1, PHC3, RNASEH1, PIBF1, NOM1, ZNF32-AS2, GEMIN2, CEP350, NAA15, ANAPC10, NUP107, ETAA1, PARS2,
WDR70, CDC5L, RALGAPA1P1, ZNF35, SUV39H2, TFDP2, CDKL5, TEX10, MRE11, METAP2, SRFBP1, S1PR2, NR2C2, ZNF597, SUPT16H, ZXDA, WARS2, TASOR2, UTP23, ZNF318, CCDC18, USP9X, ANKRD33B, PTCD2, KRIT1,
SMC2, OCLM, CEP76, MTNAP1, INTS7, KPNB1, C10orf88, SMC3, MBTPS2, ZFP30, RFX7, RSPRY1, EPRS1, FAN1, CEP152, RIOK2, KATNA1, WBP11, FIRRM, ZC3H12C, TBP, POLA1, PURA, CSNK2A1, RECQL,
ZSCAN21, ZNF354C, EIF2S1, VRK2, DPH6, BRIP1, C5orf34, ZNF625, CPSF2, PMS1, RIF1, SERBP1, LINC00471, PALB2, CUL2, POT1, LYRM4-AS1, ZZZ3, ZNF572, ZNF619, TAS2R31, ERCC6, CWC27, SLAIN2, PDPR
